GO0048018 receptor agonist activity
Mus musculus, miEAA, miRWalk GO mature

microRNAs (9):
- mmu-miR-122-5p
- mmu-miR-150-5p
- mmu-miR-15a-5p
- mmu-miR-16-5p
- mmu-miR-20b-5p
- mmu-miR-340-5p
- mmu-miR-758-3p
- mmu-miR-7b-5p
- mmu-miR-93-5p
